GO term: tubulin-tyrosine ligase activity
Species: Homo sapiens
Database: Gene Ontology annotations
Description: Catalysis of the reaction: ATP + detyrosinated alpha-tubulin + L-tyrosine = alpha-tubulin + ADP + phosphate.
Identifier: GO:0004835
Synonyms: tubulinyl-tyrosine ligase activity
Parent terms: is a acid-amino acid ligase activity; is a catalytic activity, acting on a protein
Aspect: molecular function
Evidence codes: IBA biological aspect of ancestor; IDA direct assay; IEA electronic annotation; IMP mutant phenotype; ISS sequence or structural similarity

Genes annotated directly (1):
- TTL (tubulin tyrosine ligase): enables, IMP PMID:25908662; IEA; ISS; IBA

Shown not to apply (1):
- TTLL12 (tubulin tyrosine ligase like 12): enables, IDA PMID:23251473
